Organism: Caenorhabditis elegans
Source: Alliance of Genome Resources curated wild-type expression

Genes expressed here (3):
- egl-18 (Putative transcription factor egl-18): (Nematoda Life Stage, in situ reporter) PMID:11532911
- elt-6 (Transcription factor elt-6): (Nematoda Life Stage, in situ reporter) PMID:11532911
- hlh-2 (Helix-loop-helix protein hlh-2): (Nematoda Life Stage, immunohistochemistry) PMID:9187144

Structure: ABalaaapa
embryonic cell
Identifier: WBbt:0006688
Parent terms: is a embryonic cell
